# Congenital Hypothyroidism

Organism: Homo sapiens
Source: Harmonizome dataset HuGE Navigator Gene-Phenotype Associations
Set type: phenotype
Association: gene-phenotype associations by automated GWAS curation
Measurement: genetic association by text-mining

A hypothyroidism that is present at birth. (Human Disease Ontology, DOID_0050328)

Genes (12):
- NKX2-1 (NK2 homeobox 1)
- DUOX2 (dual oxidase 2)
- TPO (thyroid peroxidase)
- TTF2 (transcription termination factor 2)
- FOXE1 (forkhead box E1)
- DUOXA2 (dual oxidase maturation factor 2)
- TSHR (thyroid stimulating hormone receptor)
- TSHB (thyroid stimulating hormone subunit beta)
- TG (thyroglobulin)
- TTF1 (transcription termination factor 1)
- PAX8 (paired box 8)
- NKX2-5 (NK2 homeobox 5)
